GO term: glucose mediated signaling pathway
Species: Gallus gallus
Database: Gene Ontology annotations
Description: The process in which a change in the level of mono- and disaccharide glucose trigger the expression of genes controlling metabolic and developmental processes.
Identifier: GO:0010255
Synonyms: glucose mediated signalling
Parent terms: is a hexose mediated signaling; part of cellular response to glucose stimulus
Aspect: biological process
Evidence codes: IEA electronic annotation

Genes annotated directly (2):
- MLXIPL (MLX interacting protein like): involved in, IEA
- USF1 (upstream transcription factor 1): involved in, IEA
